# CTCF_WI38_hg19_1 (part 2 of 2)

Organism: Homo sapiens
Source: Harmonizome dataset ENCODE Transcription Factor Binding Site Profiles
Set type: transcription factor binding site profile
Association: gene-transcription factor binding site profile associations by binding of transcription factor near transcription start site of gene in cell line
Measurement: transcription factor DNA-binding by ChIP-seq

Genes, continued:
GMPR, MIR4690, CLCF1, RAB3IP, PSG1, PIP5K1C, VPS8, TATDN1, MTMR4, POLG2, OPA1, PIGN, KCTD6, DYNC1LI2, CTCFL, PSG9, TRMT112, PHETA2, PITPNA, PRSS48, FLNA, RBM24, MIR567, FLNB, SEMA3C,
SLIRP, ANP32B, HOXA5, LOC391322, MYO19, ZNF568, TH, HAPLN2, MIR193A, TYW2, GFM1, P2RY11, TRIP10, CCDC184, OMP, ZNF268, ORAI3, PRKAB1, IL27RA, ULBP2, ABHD14B, MAPT, LOC283299, SYT17, CASC2,
CARMIL2, TTYH2, FAF2, KDM7A, DAZAP1, MPND, ALLC, CCL1, NIBAN2, C1QC, TELO2, ARL3, TMCC3, HEG1, APOE, MAFG-AS1, PSMD1, TMEM127, CHST13, ZNF462, LINC01011, RPL32P3, COCH, KAZALD1, FNDC8,
CNIH1, SLC4A9, OPN5, UBAC2, USB1, LOC100507424, NXNL2, MYOG, ATG101, DENR, POLR3E, MARK3, BTBD17, RNF214, NGFR, STUM, MDN1, DTD1, KCNH4, FAM216A, RNF123, FAM89B, FDX1, SAMD1, TSSC4,
CLDN23, LOC100507373, PCDHB10, INO80D, WWC1, VKORC1, PRSS35, ULK3, CD22, MIR200C, ZNF697, BHLHE41, CREBZF, SLFN12, GPR37, RSRP1, PHC1, TSC2, IFI6, NME3, TIMM44, NEURL2, COL5A1, TMEM106C, UBXN1,
GCLM, OSBPL3, CDK2AP1, MIR3197, KHDC1, PPP6C, CES4A, PPP1R3B, GASK1B, ABT1, ASB6, SLC67A2, LDB1, IGSF22, SEMA6A, NFIL3, TLE1, EOLA2, MIR4505, HMCN1, RRP1, HERC6, TBX21, USP21, ANKRD13B,
SUGT1P3, TNIK, KCTD11, H6PD, HCN2, SPOCK1, DDX11, PSMA4, CDC73, CYP20A1, SLC2A8, MRPL1, BRAT1, DDX5, DCLRE1C, TRERF1, HIBCH, MAFA, TIGD2, N4BP2L2, FLRT3, CT62, TCTN3, GATA3, PIERCE1,
LOC284009, GDAP1L1, BACE1, F2RL1, LOC727896, CREBRF, COG2, MIR1287, BCS1L, VWCE, BICDL3P, KCND2, LINC03040, FAM220A, LOC728084, RNF217-AS1, MRPL4, PTPN7, MIR4739, ACSS2, LOC100288069, UBA6, TBPL1, LPCAT3, DARS2,
ZBTB45, SRRM3, LPXN, CYB5R1, SNORD126, TOR2A, PCDHB13, ELK4, MIR4738, MPG, BTBD7, TMT1B, ZNF69, LMO1, HES4, UGT1A5, ANG, CNEP1R1, MST1, INPP5D, SSTR1, ZZZ3, ABCB10, MTERF1, HECTD1,
ANKMY1, CCNF, HRK, FANCF, ZNF491, APOBEC1, TTC22, TENM4, PSG4, PIGW, CRK, INPP5A, ZNHIT1, NRARP, ZNF554, MATCAP1, LOC113230, NPPB, ZNF398, VCAN, RIGI, PKHD1, TWF1, TOMM6, STON1-GTF2A1L,
ITGA4, ALG10, TRIM24, AHCY, SDF4, MIR9-1, N4BP2, NFKBIE, TNFRSF14, MAP4K4, CERK, ZNF544, PRPF40A, LOC284950, CSK, KCNE2, EPHB1, ITGA2, CATSPERG, CRELD1, RPS2, CCDC39, NDUFAF3, ZNF449, PWWP2B,
FAABTP, CD164, SDHAF2, BOD1, ABCD4, HS3ST2, CASTOR1, NPBWR1, HNRNPL, CA11, CIB1, DPP8, UBE3A, DCTN1, MIR3940, ZSCAN29, COXFA4L3, AZI2, IQGAP2, RPN2, CTHRC1, ARRB2, ELL2, UBE2O, SFXN5,
SCAI, ELP6, EXO1, H2AZ1, ZNF706, JAG2, CLCNKB, SLC25A5, RAN, HYAL2, ARRDC3, TARBP2, OVCA2, SMAGP, TNFSF13, WNT11, DYRK3, UBFD1, PI4K2B, ANKRD46, NR1H3, NUP210P1, MRPL10, TLR10, BCL2,
TUBGCP5, CABLES2, MYO7A, LOC440700, RIMS1, EPAS1, MBLAC2, MIR638, TMEM158, MRPL30, ZFAND6, AGFG1, KIAA0513, CDCA8, SLC6A8, AP1S3, CERCAM, GSTA4, BHLHE40, F2R, TMC7, H2BC21, THOC2, C11orf86, PPOX,
ITGA8, PSG2, YY1, NEK8, CHCT1, PFKM, HNRNPA3, FMO4, FCHO2, FAM131C, SMIM5, UTP25, ALOXE3, RAB11A, AIPL1, ZCCHC4, CARM1, SCGB2A1, AP3M1, ZNF425, DPP3, MCM10, TRPM7, LOC100128239, MZT2A,
PSMD6, AJUBA, NTMT1, LIN7B, SUDS3, BOLL, TIMCC, ZNF580, HCN1, NPR2, SCAF11, CASP7, RGMA, PLGRKT, GRN, JRK, PRIM2, SLC39A13, MIR4472-2, EPO, PHKA2, SNORD60, GLIPR1L2, MIR3678, CYP51A1,
ALG11, LINC02870, ANO6, ZFYVE16, CEACAM3, VPS35, PLEKHH3, EIF3F, CXADR, DGCR6, NPAT, CTNNA3, METTL5, MED13L, TRA2B, ISLR2, DHTKD1, MIR548W, ZDHHC8BP, MIS18BP1, USP46, GNPTAB, CRYZ, SLC14A1, FAM171A1,
AAA1, STING1, DTX4, ACTR1B, PCDH18, PTPRU, BBS5, C11ORF48, SH3RF1, SLC25A37, TLX3, PTCD3, NFIB, ADGRB2, ARMC5, SNORD50B, POGLUT2, HYOU1, GNA14, RIC8A, SCARNA2, BOLA3-DT, RBM3, REXO1, NPHP3-ACAD11,
MAN2A1, APBB1, UTP3, LOC100506474, MLLT11, EIF5B, GNAT1, HEYL, IPO8, DGAT1, TUBB6, AGAP3, PLK1, TCERG1L, PTGR1, LOC100288181, PLEKHA6, SMIM8, CD8A, KIF14, AP2A2, CSTF3, PDCD2, GAD1, GUSBP4,
CASP2, ADAMTS12, GAB2, CRY1, STX16-NPEPL1, ZMIZ1, ZNF503-AS2, ADAMTS7, BACC1, TTLL12, GGTA1P, RNF43, KPNA6, ZXDC, MIR192, MXI1, PIGO, AKR1B1, SLC2A11, SLC30A4, PCSK5, RBM17, YME1L1, RMDN1, PRSS27,
HNRNPLL, LOC100505658, ALDH9A1, NEK7, STK38, TRIR, FOXA3, SLC33A2, GPBP1L1, UBC, SLC4A8, ZNF256, TM2D3, ARAF, RHOV, ROBO2, HAPLN1, NCAPD2, STK17A, CDKN2B-AS1, NUDT17, SMIM3, BRD4, PDIA4, FGFBP2,
INSYN2B, SYTL2, PKN1, EPB41L4A, LCN10, ATP6V0D1, EIF1B, FBXW5, NEDD4, NPPC, PHAX, KBTBD3, DDOST, KRTCAP2, SEL1L3, MIR126, FYTTD1, LOX, EGR3, SP1, MEST, TMEM192, SORL1, CORO1C, ADCY4,
STK40, AARS2, DIPK2A, HSD17B6, CRACR2A, RPS6KA1, COL27A1, KIF27, LENG1, LOC344967, GIGYF1, CHRNE, MBD3, ZNF250, LOC148413, AFMID, CYB5D1, INTS8, MYLK4, LOC284632, FUBP1, CYB561D1, TMEM260, KCNK7, ANKRD18A,
UPF1, MLLT10, FAM201A, NR4A3, MUC1, LUC7L2, NXN, CCDC66, FRG1BP, GPX4, GFM2, TDRKH, CMTM2, LINC02913, INTS1, TMEM230, MIR708, MIPOL1, LOC100506746, RNF41, DNAJC11, HNRNPH3, UBALD1, SLC25A45, LIMD1,
ITPR2, SNX19, MIR24-2, SRSF10, LPGAT1, EFEMP2, ADAMTS1, HDAC4, LRRN3, PCDHB6, LOC100130950, ORC6, KCNH1, LRIF1, CYP1B1, DEK, AGBL5, LRRC58, LCAT, RARS1, MRGPRF, MIR3124, ANO3, HSD52, RBBP5,
DISP3, HMGCR, KCNN2, CLCN2, BIRC2, MGC45800, ADSS1, PPFIBP1, LINC02908, POLR1D, COXFA4L2, ZNF785, PCDHB9, MIR1260B, AKAP8L, NPY1R, C9orf50, TSLIG3C, MIR141, SQOR, LIF, SPTSSB, ARHGAP12, DYRK2, OR4S1,
SELENOT, CSPP1, GYG1, ZNF788P, APOO, RPL5, FIS1, CEP57, TPD52L2, SPECC1, TMEM121B, CNPPD1, IKZF2, SFXN2, LOC145783, EFNA4, ADRM1, CD274, MRPL42, ALK, APOA1, WNK1, ZBBX, CD160, PTBP3,
LHX9, CXorf38, MUCL1, ZNF808, EFHD1, PDGFRB, PEX5, UQCC2, LRRC46, PPIA, INTS7, TNFSF12-TNFSF13, HELQ, CYTH3, LOXL1, LOC100505478, RBM8A, SENP3-EIF4A1, GFI1B, MIR3615, CASD1, NOP10, ZFYVE9, NCEH1, CD58,
ZNF783, SDF2L1, NABP2, NCOA7, POMT2, CYRIB, MARCHF2, SELENOM, ZC3H13, MAPKAPK3, MIR3648-1, ABCA1, DLX3, SLAIN2, KRI1, TOMM20L, RBM15, KIF20B, MAP2, DRC2, SERTAD1, PPP1R3E, ZNF573, GPATCH4, PCDHB16,
NDUFA8, PCDHGA7, ENPP1, H2AC25, EEF2, SPART-AS1, MIR449B, PCNX1, LINC01621, RGMB, MAP1LC3C, YDJC, TEF, TNFRSF9, CFAP68, GHITM, UNKL, ABCA3, LHFPL7, BRD7, P4HTM, SCN8A, CBX6, RAB12, NEO1,
ROM1, ST13P4, APBA1, USP27X, C6orf89, DCXR, SH3PXD2B, SLC9C1, KCND1, KRIT1, ASIC1, MIR17, LENEP, SFT2D3, CCDC85B, ATP5MJ, TMEM179B, ACOX1, TPMT, STK39, ZNF768, FNDC3A, RGL2, CFAP206, RABAC1,
PXK, HYAL3, CYP46A1, NCBP2, VDR, MIR1245B, PRELID1, CORO2A, MED17, PIK3R2, PRPF38A, SEPHS2, IKBIP, LURAP1L, MAZ, TTC9B, SETD1A, SFTPA2, ZNF541, MORC4, PRPF18, PSMD3, FASTKD4, MIR520C, EDN1,
NOC3L, ZNF786, TMOD4, PSRC1, MELTF, EI24, CFL1, INKA1, ARTN, RBL1, RBM10, KLHDC8B, ITGA1, ENC1, RAB13, PXYLP1, MARK2P9, ABCB8, LINGO1, ATM, LYN, C3orf18, GPC6, TRIL, GDPD3,
ZFTA, TMEM216, HSD17B14, COX7A2L, RRAGB, SCAND1, AOC2, RALGAPA1, TEX26, CDC42SE1, DPH1, LMOD1, TESK2, VCF2, CISH, PSMA7, IMP4, SRP9, STPG2, RAB2B, SLC25A44, TRAPPC12, NDNF, NME1, PABPC1L,
BATF3, MIR4323, UST, COPZ1, OARD1, ZFP91-CNTF, CIAO1, PRPS1, AKAP5, DEPTOR, BPTF, MIR1238, SF3A3, SLC9A7, PRDX5, CASTOR3P, CFAP95, DHRS4-AS1, TMED5, SMYD5, IRF1, PAIP2, ALDH1A2, PCDHGA11, HCRT,
NEURL3, SMPD4, ARHGEF12, FANCI, TMEM221, IFIH1, ARL5C, ATP2B4, ANGPT1, ZNF618, PRKD1, KRT8P41, LOC285626, RAI1, ARF4, TFEB, PSMC4, FUT8, LNX2, MIR4647, BPIFA2, STX16, CCP110, ZDHHC14, PIEZO1,
ANTXR1, SUMF2, IL17RC, INPP5K, MIR130A, OXR1, NUDCD3, FAM133B, PAK6, SNORD54, MRM1, CEBPB, SOCS3, ZDHHC1, MECOM, TYW3, SLC25A1, DDX21, BIK, WDR19, EVI5L, SEMA5B, VPS36, SLC35G2, MASTL,
CAPN15, PTPN14, MYH10, SFMBT1, AK9, NES, MIR4273, LOC648691, VTA1, CEP120, EPHA2, ABHD14A-ACY1, MIR589, QTRT1, SERPINE1, TSHR, TBC1D24, MANSC1, C1QL3, LOC646938, PML, HOMEZ, SRRM4, GRPR, PRKCD,
ULK2, SAMD4A, TGFB1, MDGA1, HDAC10, SCN3B, JMJD8, PEG10, RPS15, POU6F1, CAAP1, METTL23, MRPL11, GGA1, PALM3, RPAP3, BLTP2, ANKRD36B, AP5S1, DNASE1, B2M, ADAMTS8, FERMT3, SLC4A2, ARID2,
CYB5R4, CEP126, ZFC3H1, KHK, HPX, NPAS2, TCHP, ZNF304, TLR5, PLCL1, DRD1, GPR156, SGMS1, AQP6, PIGH, MOSPD3, CCDC71L, CLGN, RASGRP1, RIF1, CPED1, SLC31A2, MIR1226, BPI, MARCKS,
MSC, NHSL1-AS1, THRB, TMEM51-AS1, TMEM69, GRB2, PPP1R3C, SEMA4C, RAB32, RGPD5, SLC27A4, DDX27, MAST1, KIF13A, SBDSP1, SGCE, TMEM141, ZC3H12C, ZNF804A, CEP95, JAM2, MC5R, MCF2L, GTF2H2C_2, UTP23,
FRAT2, GAREM1, ITFG2, LOC100507501, MICAL3, RPIA, HEBP1, RWDD3, POLR2J, ACHE, KIFAP3, SH3BGR, INSYN2A, CCDC88C, C9orf163, ASTL, FAM177B, TSPAN12, ADORA1, F3, LOC100132356, EXOSC6, ERCC4, STX11, CARD8,
PTMA, ACAA1, DVL1, GDPGP1, ZNF114, NR2F1, NAA20, GINM1, CNOT11, FOXS1, NLRX1, ZDHHC6, PRPF4, NPRL2, FTCDNL1, IPO9, ADAMTSL5, C1R, SIRT5, CFAP52, CCT2, FBXO34, CT45A6, FEM1A, DKK1,
PBLD, MAP3K12, CISD3, CACNG7, TALDO1, CYB561, PRKCE, PRMT2IP, KAT2B, U2AF1L4, APBA3, STPG1, RPL18A, TP53I11, KCNQ5, ANKRD36, S100A3, BICRAL, GBE1, API5, FTSJ3, OR2L13, PIGC, ZNF548, MAPK8IP3,
MIR646HG, CCDC171, MIR3613, GMPS, CIAO2A, DUSP3, TBCB, UMODL1-AS1, AASDHPPT, ATP5MC3, LAMC1, PLCB1, NEURL1B, ALMS1, SEMA3G, MIRLET7I, RHBDL3, NEGR1, CDK5RAP3, MIR148B, CCDC144CP, ZNF14, MACF1, MGC16275, SSH2,
L3HYPDH, DYNLT2, NEK5, TLL2, JUN, GALNT4, SNHG9, BAMBI, ZYG11A, GPAT4, HOXB8, SLC26A6, BCL11A, KIFBP, MIR4709, STARD3, PTDSS2, NHSL3, MATN1, AHSG, ESAM, ANKRD53, RPS29, TEAD2, LIAT1,
SLC35A1, CMTM3, TPTE2P6, SCNN1A, ATF4, ARSI, TNFRSF13C, HTR7P1, POLR2J4, ZAR1L, HEPACAM2, CDRT15P3, RMI1, VIM, ALKBH1, MMGT1, TNR, BYSL, HIC1, CTSA, MIR4462, IGF1R, SUMO2, TMEM65, SETBP1,
ZBTB7B, EHD3, CDC26, PHKG1, MIR375, DRC8, MMP10, HOXA10, PSMC5, LINC00460, ARL6IP1, FLJ45513, WDR62, ADISSP, ZHX2, STX3, ACE, SLC48A1, MYOM3, GPR173, ROBO3, C12orf57, LINC01465, OIP5, SLC43A2,
PCDHGB1, AP3B1, STOML1, FAM167B, NCR3LG1, DUSP13B, FAHD2A, CCDC144BP, ABCC10, KDM3B, SOCS2, EPB41L4B, SPRYD7, RNF216, ARHGEF40, NFATC4, NDUFA7, CATSPERZ, MIR3158-1, FRS2, SLC6A4, HECTD2, PSTPIP2, TXNL4A, RNF141,
STIM2, CALCB, MRPS12, ZSWIM7, COL23A1, NMNAT1, PIK3R1, MED12L, C1GALT1, CRIP1, GAMT, SLC12A5, MUS81, CCDC88A, TAF10, ELFN1, CARS1, DBIL5P, FAM167A, MTHFD2, CENPV, SLC12A9, WDR33, MAPK9, SLC30A5,
MEAF6, GATB, TCEA2, ZBED6, PPP2R2A, RP9P, ABHD8, SEC24B-AS1, C1QBP, STX2, EEIG2, ATP5F1D, KRABD5, HOATZ, PDGFC, WDR73, MIR4687, DUSP1, TUBGCP4, ADORA2B, CBLL1, MIR3960, FGF8, MYSM1, CNNM3,
MIEN1, GPR160, ANXA6, KCNF1, SEMA6B, NPHP3, ICAM1, AZGP1P1, BTF3, MORC2-AS1, RGS3, TPTE2P1, WBP4, NCOR2, PHLDB1, TMEM51, CHST7, CCNE2, TULP2, ZEB2, LRFN2, SENP3, FNTB, FNDC5, NID1,
SNAPC4, TBC1D23, BARX2, PAXBP1, MIR17HG, DALRD3, CUX1, FAM78B, GPRASP2, SYCE3, RPL38, TRPM5, LRIG2, FIMP1, TAF5, USP22, BCO2, PLEKHA3, KIF21A, PCDHA8, VPS18, COL20A1, PTPRM, ZNF319, SCNN1G,
GRK5, SNX13, TPI1, GRIK2, SCARNA16, NECAP2, DTL, ATG12, CBR4, CRABP2, S1PR2, RPS27L, SORCS2, SRXN1, UBR7, E2F3, LONP1, CAPSL, CTCF, ZC3H7A, PKIG, COIL, CEBPE, IARS1, PDGFA,
MAFG, ZRANB2, ZNF765, IFT22, ADAM17, IGF2BP1, LAMB1, MIR3131, MON1A, EHBP1L1, FAM171B, KCNK13, ACBD3, CRYBA2, UNK, MIR4757, G3BP1, BATF2, MIR4712, ELOVL7, RYR3, H3P6, MIR3618, RRBP1, NTAQ1,
MRPS18C, FBXO31, ALCAM, GLIPR1L1, ADAMTS10, CC2D2B, C18orf54, IL19, ELOVL2, GPR62, EIF2S3, ACP2, TMEM14A, RCVRN, ATP6V0CP3, MISO1, ORAI1, SSBP1, CDC20, TCEAL1, BECN1, NDUFB9, WFDC10A, MSX1, PCOTH,
SF3A2, ENTPD7, OGFRL1, CXXC5, TP53I13, IGFBP6, ZNF507, NFKB2, H3C2, FZD2, ITM2B, ZBTB42, IDS, NETO2, LAMTOR2, SNORA78, NXT1, FZD8, KLHL22, AFP, CASP6, NIT1, RND3, CPT1C, UBAC1,
TRIB2, POLR2H, NFYA, C1orf52, PEAK1, VPS13A, LAMTOR1, AGMAT, CD82, SEPTIN4, LMOD3, NFIX, PDE4A, REL, NRXN2, UBE3D, ISCU, HERC5, KLF7, SLC25A17, TMEM109, ATL1, ZNF584, MIR196A1, GGPS1,
ACTL10, MIR3189, TSPAN17, WDR38, SHROOM1, D2HGDH, CDK13, ELAVL3, MIF4GD, DNMT3A, ALKBH8, DOCK6, PGAM1, PTMS, CNTNAP5, ZNRF1, SRGAP1, CALB2, WRNIP1, AFTPH, SLC18B1, LPIN3, PCNT, EPB41L4A-AS1, ACY1,
DNAJB8-AS1, LINC00482, MAN2C1, PSG10P, FSCN2, ENG, RRM2, MIR518C, MEX3B, PHLDA2, CCDC6, VPS26A, ZCCHC18, DNPH1, CDKN2AIP, BRD8, IL27, KIF5A, ASGR1, TDRD7, VLDLR, CIROZ, SAXO5, TXNRD1, SPRY1,
LOC100505549, PIP5KL1, SLC32A1, MIR3912, DNAJC22, ORC2, PIK3IP1, KMT5C, ZNF25, AMDHD1, FAM32A, ACTR1A, ZMYM5, IFFO1, AP4M1, PLPP6, TK2, MRPL38, ZNF251, STON1, MINDY2, MIX23, CTBP2, FLRT2, NSA2,
TMEM121, DUSP11, TONSL, TP53, PPM1J, HMGXB3, MIR20A, FXYD7, FRY, PCNP, EFCAB13, MED23, ATP6V1G1, RALGDS, HOXC10, ZFP62, ZMYND10, SNORA84, COMTD1, GTPBP10, GPRC5B, LOC644838, HNRNPF, NDUFB6, HNRNPU,
HAX1, DAPK3, CFLAR, DGKA, MAT2B, EOMES, ATP5MC2, ZBTB11, GTF2I, PAX2, H1-10-AS1, FNDC1, FAM217B, SPTB, CCNDBP1, GABPB2, DKKL1, HLA-L, RORA, B4GALT4, OSTF1, BTBD10, GPX8, CNKSR3, EIF1,
MED25, LZIC, ZNF639, EFR3B, WDR25, PUS7L, DIAPH1, MC1R, MPLKIP, EPB41L2, FXR1, CRCP, FBN2, CHD1L, ATP7A, DEFB121, IDH1, CRBN, MYL9, PPIL4, SLITRK5, BRWD1, IFI35, PLEKHG4, C20orf96,
DDIT4, RSBN1L, DMTN, PACS1, CHST11, CHD9, FHOD3, ZNF576, TMEM128, IL13RA2, AJM1, DECR2, NT5DC1, C16orf95, C12orf56, MYO15B, PNPLA7, MADCAM1, MYCL, DBNDD1, PFDN4, FLOT2, STT3B, ALKBH2, TEX264,
COL5A2, CEP104, B3GALNT2, ZNF777, ANKRD17, MTDH, SLIRP-OT1, YLPM1, CCDC142, SRP14, AMFR, CENPF, MIR34B, SLC25A4, H2AC21, TOMM22, FAM199X, MRPS34, MORN3, SYS1, FLT3LG, TMX4, SAMD10, TMEM131L, PPP1R14A,
POC1B-GALNT4, LOC729609, PSMD11, TFG, TNNT2, CSDE1, MIR3128, H3-3B, HMG20A, CDK3, INPP5E, SIRT4, GATA6, POLR1F, LRRC59, LINC00518, ILK, ARHGAP11A, APAF1, RPL10, RAMP1, PEAR1, CCL27, ABCE1, PRPSAP1,
RNASE8, JADE2, GEMIN4, SLITRK6, ZSCAN12, CORO2B, AHCYL1, STAMBP, ZNRD2, TBX3, SSTR5, ELMOD2, PRKAA1, COPS7B, DLC1, TMEM39B, GRIN2A, MEAK7, TOX, CAPN5, FITM2, FXR2, HIRA, DHX8, WHAMM,
MAML2, ZNF692, GLIS2, STIP1, IRAK4, IGFLR1, TANGO6, PHF7, GLI3, ZYX, OSBPL8, B3GALT4, TRIM5, ASAP2, NEDD4L, H19, MIR143, LOC100652770, OR2A14, TTC7B, LOC100128076, SELENON, ABCC5, RPLP0, TP53I3,
CSRP2, FBXO4, GON7, CFAP410, TRAM2, ZNF346, MIR3651, ZNF582, ZNF778, MIR3663, STX8, RTN4R, ZNF70, PPY, SCARA5, NELFA, PRND, QRICH1, CHP1, VWA5B2, ARHGEF39, DUSP7, LOC100128993, ARL15, ALG9,
NIPAL3, DPAGT1, LRCH1, DOCK5, MRPL40, ZNF700, MAP3K4, LRIG1, SMIM13, CLEC12B, KCNS3, ADRA2A, SH3RF3, CREB1, SMAD7, MIR3155A, PDCD4, NPR3, DCAF1, SPG7, PES1, DIPK1A, SH2D3A, HNRNPK, CDC7,
AGO2, TFAM, TMEM42, SLC25A51, HOXA10-HOXA9, STEAP2, SRBD1, YAF2, DCAF15, MIR3939, ESCO1, FRS3, ARSK, TNFRSF21, WSCD1, RBMS3, DOP1A, CDKL4, PREB, ARHGAP30, TGFB2, SGPL1, MED4, SCAF8, CDIPT,
EMP2, PDSS2, RPP25L, PPARD, CIMIP5, SRCIN1, CCDC150, PEX26, TBX1, ZMYM3, MIR3185, POGLUT1, CCDC175, TOR4A, MAP6D1, MIR449A, CMTM8, SDK1, USO1, NALF1, LOC284080, TMEM63B, THEM6, CFL1P1, WDR41,
HAPLN3, S100A1, DKK2, IGSF9, CORIN, FHIP2A, TMEM95, COL16A1, MZT2B, PRKAG1, RSKR, ADCK1, CYSTM1, UBXN4, IRS1, OSCP1, PPM1D, CDC20B, GSS, TRIM46, ARL8B, ALDH3B1, MYEOV, LOC440117, ANKRD39,
RADIL, C2CD5, BBS10, SLC22A23, PYM1, GCLC, DEF6, PELI2, ANXA5, RPL41, LINC00526, LCTL, C15orf40, ZNF280B, LIMK2, ZNHIT2, FNDC4, RBM19, SYNJ2, LRP10, ACOT11, NT5C, RAB5IF, MIR2861, R3HCC1,
RASGEF1B, SNRPD2, CDKN2C, QDPR, RIN2, EXOG, ANGPT2, PRSS56, CFAP20, EIF2B5, H2AC8, RPGR, UCHL3, GALNT10, SPACDR, EP300, RND2, MIR4253, WARS2, IFT46, PRMT2, LOC440600, BMPER, ABHD5, TP53BP1,
TLR1, THOC5, SNAPC5, TMTC2, RTN4RL1, EID2, CITED2, FXYD5, TRIO, POLR3GL, PSMB8, ZNF3, UQCRC1, H2AZ2, MED13, PCDHGB3, LOC730102, CHMP5, POC1B, MYL12A, RAB14, GMIP, ZNF502, MRPL58, APOA5,
SMTNL2, PCDHGA2, CDK5, PCDHB8, NMB, ZC3HAV1, CALM2, NME1-NME2, PNPLA5, GOLT1A, ATP6V1A, RNF126, FBXO11, CELF1, RPL7, PITPNM1, SPATA20, MITD1, ORC1, ZEB1, METTL2A, TM7SF2, CLTB, RAB3A, PRR23C,
CLEC11A, LINC00229, SNAI3, DGKH, CDC14A, CELF5, NUCB1, TM4SF20, KCNJ2, CCN1, CNTROB, PTPN18, MGC12916, LTBP2, PIN1, ACIN1, LINC02875, TMED3, CAB39L, SIPA1, AQP3, H2BC9, TTLL1, USP15, KCNMA1,
SIGLECL1, HROB, CD300LG, MTMR6, PRR23B, PTPRCAP, DDX18, MAN1C1, NRG2, PDK2, PSG3, LRRC1, GK5, MIDN, STAM2, NOP53, MATN4, GOSR1, COX11, SOD2, SOCS1, HMSD, TPGS1, DUSP5, IGFBP4,
MGAT5B, GADD45B, ODAD3, OSGEPL1, TINF2, VPS13D, ECHDC2, RPL26L1, CPSF7, RICTOR, SCAP, TRIOBP, TMCC2, SERHL2, YKT6, SLC30A1, ZNF76, KIF22, CPNE7, TCF12, MIR1282, RPS19BP1, ANGPTL4, NCBP3, M6PR,
SNORD50A, ATXN7L1, COPS4, ZNF521, CSNK1G1, FIBP, TXNDC16, PDLIM7, LINC00240, TNFRSF10D, CDH11, DOK2, TGFA, ZPBP, CCDC38, SLC9A5, PIM1, CELSR3, KLF5, ETFDH, UBASH3B, HCRTR1, ZNF75D, RNF7, MIR4443,
FRA10AC1, SORT1, PLAGL2, CLIC4, SEMA5A, ZNF551, CD276, PGRMC2, ZNF638, CAMKK2, SUGT1, NAA38, ANKRD13D, JUP, KCNG3, CPEB3, FAM241B, LOC643201, COX14, RPS14, VSTM2B, RALGAPB, XPNPEP3, ZNF337, LSM4,
ARHGAP5, RIPOR3, ERMARD, NUDT3, RBFA, ARHGDIA, KLHDC10, PALM2AKAP2, FLJ44511, SCO1, BOLA3, ELF5, PCDHB7, MAP3K5, TIPARP-AS1, SMARCC2, MYG1, CRIPT, MIR1281, MIR3609, NFU1, IZUMO4, PRNP, PSENEN, LZTR1,
RPP40, XKR9, KCNT1, CCDC7, GPR55, SAMD8, MORF4L2, STK32B, DDX3X, NDUFV2, RPP14, ZHX1, SCAMP1, PCDHGA9, CREG2, TTC19, JARID2, REPS1, RPL15, CHEK1, CRKL, PAG1, CILP, NUDT15, FJX1,
RAB24, SIK2, ZNF702P, PPM1G, LCOR, AMIGO2, AAMDC, ARMC10, TNFRSF12A, ATP6V0E2, ZSCAN2, AMZ1, JDP2, EXOC5, ATP1B1, GLRA1, PPP3CA, MEF2D, SNRPE, SLC12A3, HES3, FA2H, FBXO17, TRIM45, TENT5A,
MGRN1, ALG3, RIN1, LOXHD1, ADPRM, YARS2, CCDC85A, MET, LIN54, DZIP1L, TRPC4AP, ANKRD52, PPP4R2, REV1, MIR663B, PCNA, RUSC1-AS1, DENND1C, MFSD8, SLC13A5, DDX20, TBC1D21, LRRK2, DNAJB14, SNHG11,
SOX12, NKIRAS1, SEC14L1, TOMM40L, SCARF2, SYCP2, RPL10A, DENND3, MMP14, TPM4, DESI1, PRRC2C, JAG1, SCN5A, KMO, LOC730101, STYK1, NUS1, SHC4, SLC28A2, TMEM74B, RBM4B, TRAPPC5, NDUFA13, MIR34C,
MESP1, CBY3, MATK, DAB2, KLK10, WASF1, PTGS2, MED28, CASKIN1, RTL9, SLC17A5, STX1B, RBM38, SPATA2L, HDAC5, LINC03103, CMKLR1, CALHM5, ARL2-SNX15, BCR, CCDC18, MIR124-3, DTWD2, CHAF1A, TAS1R1,
PEX7, EARS2, FAM66B, UNC13D, MAP3K20, TAF13, CYP2U1, FAT1, AQR, ADRB3, INPPL1, DLG4, POPDC1, SLC5A5, TMEM219, NME2, MIR29A, TMEM200B, ELFN2, ARHGAP5-AS1, COP1, XTBD1, PPP1R3A, GTF2F2, FARP1,
NFIC, RFC2, SNORA7A, TBC1D2, LOC100133286, HAUS7, SH3BP5L, IGFBP5, ERMP1, PTPRE, GNAI1, ADAP2, MIR4686, SOD3, MARCHF9, NPTX1, ZGRF1, LOC283194, IMP3, SLC16A1, FAM184A, MIR3654, KIAA1549L, GINS4, VPS13C,
APOL2, GPR37L1, IRS2, MRAS, KIF26B, BICD2, BRWD3, ZNF134, C2CD3, TMTC4, AURKAIP1, TRAPPC1, LMBR1L, SPAG4, PSMB7, IRF9, CDC34, SPSB2, IMPA2, DCP1B, MIR4678, HYCC1, ODAD1, TAF1B, TSFM,
MARCHF7, HMGN2, ZNF22, PRAC2, PXDN, NDUFAB1, CYP27B1, PGCKA1, FAM76B, YWHAG, AP3S1, PCP4, CAPZA2, PENK, ZNF764, COL21A1, SUOX, DCTPP1, PIGL, TMEM116, FLVCR2, MLF2, HBQ1, TNNT3, DCAF8,
TRAPPC3, EPC1, MARK2, COBLL1, MDC1, BAG1, PHTF2, RBCK1, LOC100132352, CUEDC2, CSF3, HCG11, ADM5, TOR1AIP1, CCNL2, SNX15, RTCB, DCUN1D4, CHD2, SGSM3, RPL6, VCP, CCDC42, CRB2, SYS1-DBNDD2,
MATN2, RHOG, GOT2, PKN3, SRSF4, FGD6, NOG, SLC25A48, ZFX, DCLK3, ZFAND5, CFAP97D1, SYT12, SH3PXD2A, ENDOG, PLCD3, ZNF142, RUSC2, PGBD2, COL9A2, PCBD2, QPCTL, RNF139, MRPL14, PUDP,
SMNDC1, MARCKSL1, USP42, SPIDR, SLX9, FSCN1, SKIL, SPATA24, KLHDC9, LINC02716, LOC286238, INHBE, SYT7, MIR1908, LOC729970, MIR4322, NME9, GIPC3, ATG16L2, SECISBP2, SPEF2, BCL6B, MAP2K7, ALG13, RNF216P1,
ANGPTL5, PLEKHB2, DCAF17, HCG25, MIR759, PDGFRL, ALG1L1P, SBDS, TRAPPC2L, WDR45B, RANBP17, EIF2S1, MAP1LC3B, AFDN, PARP14, PGAP1, MORF4L1, MRPL19, DDAH2, CREB3L1, PNMT, TMBIM4, CES3, ZBTB34, ABHD15,
LYRM9, USP53, PPP1R9B, OCRL, TM4SF18
